holoprosencephaly
Drosophila melanogaster, Alliance of Genome Resources disease annotations

A congenital nervous system abnormality characterized by failed or incomplete separation of the forebrain early in gestation; it is accompanied by a spectrum of characteristic craniofacial anomalies.

Identifier: DOID:4621
Synonyms: alobar holoprosencephalies; alobar holoprosencephaly; arhinencephalies; Arhinencephaly; DeMyer sequence; Holoprosencephalies
Parent terms: is a chromosomal disease; is a syndrome; is a congenital nervous system abnormality; is a Agenesis of Corpus Callosum; is a Multiple Abnormalities; is a Craniofacial Abnormalities
Child terms with annotated genes: agnathia-otocephaly complex (2); chromosome 1q41-q42 deletion syndrome (1); Holoprosencephaly 13, X-linked (2); holoprosencephaly 12 (1); holoprosencephaly 2 (1); holoprosencephaly 9 (1); holoprosencephaly 3 (1); holoprosencephaly 7 (1); holoprosencephaly 11 (2); holoprosencephaly 5 (1); holoprosencephaly 4 (2)
Evidence codes: IEA electronic annotation

Associated genes (12):
- achi (achintya): implicated via orthology, IEA based on TGIF1 (Hsa), tgif1 (Dre)
- CG13978 (uncharacterized protein): implicated via orthology, IEA based on Pign (Mmu)
- CG4907 (uncharacterized protein): implicated via orthology, IEA based on Pign (Mmu)
- CG5342 (uncharacterized protein): implicated via orthology, IEA based on Pign (Mmu)
- CG6179 (uncharacterized protein): implicated via orthology, IEA based on Nosip (Mmu)
- hh (hedgehog): implicated via orthology, IEA based on SHH (Hsa)
- opa (odd paired): implicated via orthology, IEA based on ZIC2 (Hsa), ref-2 (Cel)
- Optix (optix): implicated via orthology, IEA based on SIX3 (Hsa)
- PGAP1 (Post-GPI attachment to proteins 1): implicated via orthology, IEA based on Pgap1 (Mmu)
- PIG-N (Phosphatidylinositol glycan anchor biosynthesis class N): implicated via orthology, IEA based on Pign (Mmu)
- ptc (patched): implicated via orthology, IEA based on PTCH1 (Hsa)
- vis (vismay): implicated via orthology, IEA based on TGIF1 (Hsa), tgif1 (Dre)

Further genes annotated to more specific terms (9):
ihog, Not1, CG9876, SA1, ASPP, ci, SA2, SIDL, boi
